TCF7L2 (transcription factor 7 like 2)
Homo sapiens, ChEA3, ARCHS4 co-expression library

Content: the 300 genes whose expression follows the factor's most closely across public RNA-seq samples

Co-expressed genes (300):
CRYZP2, TFAP2D, DUX4L29, RNF113B, LSM12, ENAH, ZIC2, NR6A1, TCF7L1, AASS, SINHCAF, TERF1, SALL4, TBL1XR1, MORF4L1, TIA1, CSNK1A1, AEBP2, CRIPTO, PPP1CB, SKIL, HELLS, SRSF6, SEMA6A, IGDCC4,
BAG4, USP44, IDH1, BEND3, TLK1, ARID2, VSIG10, SLC39A10, EIF4E, NR2F1, HHLA1, PPP4R1, OCLN, NLRP14, ADNP, L1TD1, SALL2, GULP1, CACUL1, MFAP2, NHSL1, TOR1AIP2, SPHKAP, CXADR, EIF2S3,
ZFP42, ZIC5, PHACTR2, TRIM71, TSPAN6, TRA2A, TMEM33, OAZ1, PAFAH1B2, CHP1, ABHD12B, SERINC5, PSMB5, HMGB3, MARCKS, TMTC3, THRAP3, CNMD, APELA, ZNF518B, MAPK1IP1L, DNMT3A, SAR1A, MTAP, RPGRIP1L,
BCAT1, BNIP3P17, KNOP1, TJP1, FZD7, SRRM1, ETNK1, NASP, PPP6R1, QSER1, ZIC3, CACHD1, ANP32E, SRP9, VRTN, ELOVL6, SLC16A1, RAC2, AK4, MTA2, PTBP2, PHC1, WNK3, ANXA6, ANKRD18CP,
EFNA5, DAAM1, LRRN1, SET, ZNF738, HCLS1, TRIM59, TCEAL8, B2M, CYP2S1, MID1, TAGLN2, SUN2, RPL39L, CMTR1, CECR2, ZNF286A, MIR1915HG, NLGN4X, ZNF90P1, RRP15, EIF4H, CBR4, CARMIL1, DPP7,
SDF4, SULT1C5P, ALDH7A1, APH1A, IGF2BP2, SUMO2, CSK, KCNAB2, CD53, PTK2B, SLC7A3, ARPC1B, CYTH1, PAWR, SOX2, LCP1, TLE5, RBPMS2, KIAA1217, CST9LP1, TMEM41B, SUGT1, SYNJ2BP, SUMO1, POLR3G,
BPTF, DBNL, PRDX3, TCEAL9, FRAS1, MSN, SSB, ADH5, ANAPC2, IGF2BP3, CRIPTO3, UGP2, RAP2C, CCND3, FGFR1, OSTC, CFL1, BARD1, MTF2, NAPA, GNB2, SOX9, CBX5, GLI3, GLI2,
PLEKHA5, SKIDA1, PARD6B, MTA3, ISY1-RAB43, HNRNPH1, GRK2, C13orf42, ARHGDIB, PGM3, LAPTM5, SRSF3, PTPRCAP, LCLAT1, ZNF532, ABHD17A, ZNF518A, GUK1, SHISA2, IGF2BP1, IKZF1, PFKL, PKN1, PRDM14, LIX1,
DSG2, FKBP3, MTPAP, LGR4, GMFG, HLA-A, FLVCR1, HMGN3, TMEM97, RNH1, YWHAE, MGST1, MRPL42, NAA15, EMP3, RAB35, CDH2, RO60, GJC1, ANKRD40, CYBA, CSRP2, DPPA4, H2AZ1, HLA-E,
ESRP1, GRK6, USP20, SASH3, PPP1R16B, FERMT3, TAP1, TMC6, LRP6, ROR1, AGO1, PAICS, HMGB1, BEX3, AUTS2, PPP6R3, CFDP1, COPE, SBF1, SLX4IP, DNAJC5, GPC4, CCNC, PLEKHG4B, ATP6AP1,
DPYSL2, RDX, SEC61A1, SHROOM3, MMS22L, CORO1A, TMEM209, FANCL, EXTL2, BLTP2, MYH10, FIGN, TYK2, WDR48, LIMD2, ACVR2B, SFRP1, WIPF1, BTF3L4, DOCK2, OTX2, RANBP17, LDHB, F8, TIAL1,
TRABD, SNRPF, PTPRG, WDR1, PDS5B, FAM117B, DNMT3B, LIN28A, HESX1, PCED1B, JTB, SLC30A7, LSP1, IL16, ARHGAP45, MFNG, UBE2V2, PSAT1, RALY, TGFBR1, RASSF5, ESYT1, MEX3D, FZD5, CNOT9
